# xenobiotic detoxification by transmembrane export across the plasma membrane (GO:1990961)

Organism: Homo sapiens
Source: miEAA, GO Annotations indirect mature

microRNAs (118):
- hsa-miR-1-3p
- hsa-miR-10a-5p
- hsa-miR-10b-5p
- hsa-miR-122-5p
- hsa-miR-124-3p
- hsa-miR-125a-3p
- hsa-miR-125a-5p
- hsa-miR-1275
- hsa-miR-129-5p
- hsa-miR-1307-3p
- hsa-miR-1343-5p
- hsa-miR-148b-3p
- hsa-miR-149-3p
- hsa-miR-181d-3p
- hsa-miR-185-5p
- hsa-miR-186-5p
- hsa-miR-1908-5p
- hsa-miR-1914-5p
- hsa-miR-199a-5p
- hsa-miR-21-5p
- hsa-miR-212-5p
- hsa-miR-222-3p
- hsa-miR-223-3p
- hsa-miR-26a-5p
- hsa-miR-26b-5p
- hsa-miR-27a-3p
- hsa-miR-27b-3p
- hsa-miR-298
- hsa-miR-3144-5p
- hsa-miR-3150b-3p
- hsa-miR-3158-5p
- hsa-miR-3189-3p
- hsa-miR-326
- hsa-miR-330-5p
- hsa-miR-335-5p
- hsa-miR-33a-5p
- hsa-miR-33b-5p
- hsa-miR-34b-3p
- hsa-miR-3616-3p
- hsa-miR-378a-5p
- hsa-miR-3934-5p
- hsa-miR-3960
- hsa-miR-4300
- hsa-miR-4306
- hsa-miR-4418
- hsa-miR-4421
- hsa-miR-4428
- hsa-miR-4467
- hsa-miR-4481
- hsa-miR-451a
- hsa-miR-4525
- hsa-miR-4640-5p
- hsa-miR-4644
- hsa-miR-4655-5p
- hsa-miR-4659a-3p
- hsa-miR-4659b-3p
- hsa-miR-4665-5p
- hsa-miR-4667-5p
- hsa-miR-4680-5p
- hsa-miR-4693-3p
- hsa-miR-4700-5p
- hsa-miR-4706
- hsa-miR-4723-5p
- hsa-miR-4726-5p
- hsa-miR-4728-5p
- hsa-miR-4730
- hsa-miR-4745-5p
- hsa-miR-4749-5p
- hsa-miR-4784
- hsa-miR-491-3p
- hsa-miR-495-3p
- hsa-miR-5008-5p
- hsa-miR-5010-5p
- hsa-miR-508-5p
- hsa-miR-509-3-5p
- hsa-miR-509-5p
- hsa-miR-514a-5p
- hsa-miR-5192
- hsa-miR-5591-5p
- hsa-miR-5698
- hsa-miR-5699-3p
- hsa-miR-615-3p
- hsa-miR-616-5p
- hsa-miR-625-5p
- hsa-miR-637
- hsa-miR-638
- hsa-miR-640
- hsa-miR-6508-3p
- hsa-miR-663a
- hsa-miR-6726-5p
- hsa-miR-6758-5p
- hsa-miR-6770-3p
- hsa-miR-6777-5p
- hsa-miR-6784-5p
- hsa-miR-6785-5p
- hsa-miR-6787-3p
- hsa-miR-6787-5p
- hsa-miR-6790-3p
- hsa-miR-6821-3p
- hsa-miR-6825-5p
- hsa-miR-6851-3p
- hsa-miR-6856-5p
- hsa-miR-6870-5p
- hsa-miR-6875-3p
- hsa-miR-6883-5p
- hsa-miR-6889-5p
- hsa-miR-7111-5p
- hsa-miR-7155-5p
- hsa-miR-7160-3p
- hsa-miR-764
- hsa-miR-8072
- hsa-miR-8089
- hsa-miR-873-5p
- hsa-miR-9-3p
- hsa-miR-9-5p
- hsa-miR-920
- hsa-miR-939-5p
- hsa-miR-98-5p
